phosphatidylinositol-3,4,5-trisphosphate 5-phosphatase activity
Danio rerio, Gene Ontology annotations

1,2-diacyl-sn-glycero-3-phospho-(1D-myo-inositol-3,4,5-trisphosphate) + H2O = 1,2-diacyl-sn-glycero-3-phospho-(1D-myo-inositol-3,4-bisphosphate) + phosphate.

Identifier: GO:0034485
Parent terms: is a phosphatidylinositol trisphosphate phosphatase activity; is a phosphatidylinositol phosphate 5-phosphatase activity
Aspect: molecular function
Evidence codes: IBA biological aspect of ancestor; IEA electronic annotation; ISS sequence or structural similarity

Genes annotated directly (8):
- inpp5e (inositol polyphosphate-5-phosphatase E): enables, IEA
- inpp5ka (inositol polyphosphate-5-phosphatase Ka): enables, IBA
- inpp5kb (inositol polyphosphate-5-phosphatase Kb): enables, IBA
- inpp5d (inositol polyphosphate-5-phosphatase D): enables, IEA
- inppl1a (inositol polyphosphate phosphatase like 1a): enables, IEA; ISS
- inppl1b (inositol polyphosphate phosphatase-like 1b): enables, IEA; ISS
- inpp5jb (inositol polyphosphate-5-phosphatase Jb): enables, IBA
- ocrl (OCRL inositol polyphosphate-5-phosphatase): enables, IEA
